GO term: positive regulation of dendritic cell dendrite assembly
Species: Rattus norvegicus
Database: Gene Ontology annotations
Description: Any process that activates or increases the frequency, rate or extent of dendritic cell dendrite assembly.
Identifier: GO:2000549
Parent terms: is a positive regulation of plasma membrane bounded cell projection assembly; is a regulation of dendritic cell dendrite assembly
Regulates: positively regulates dendritic cell dendrite assembly
Aspect: biological process
Evidence codes: ISO sequence orthology

Genes annotated directly (1):
- Ccl19 (C-C motif chemokine ligand 19): involved in, ISO
